Organism: Homo sapiens
Source: Gene Ontology annotations
Aspect: molecular function
Evidence codes: EXP inferred from experiment; IBA biological aspect of ancestor; IDA direct assay; IEA electronic annotation; IMP mutant phenotype; ISS sequence or structural similarity; NAS non-traceable author statement; TAS traceable author statement

Genes annotated directly (23):
- TAF10 (TATA-box binding protein associated factor 10): contributes to, IDA PMID:9674425
- KAT6B: enables, IDA PMID:10497217; IDA PMID:11965546; IEA
- NCOA3 (nuclear receptor coactivator 3): enables, IDA PMID:9267036
- KAT6A: enables, IDA PMID:17925393; IEA
- NAA60 (N-alpha-acetyltransferase 60, NatF catalytic subunit): enables, IBA
- KAT2A: enables, IDA PMID:10373431; IDA (part of SAGA complex) PMID:11564863; EXP PMID:21131905; EXP PMID:22465951; 6 more
- ATF2 (activating transcription factor 2): enables, TAS
- CLOCK (clock circadian regulator): enables, IMP PMID:21980503; IMP PMID:28985504; IEA
- KAT14: enables, IDA PMID:19103755; IBA
- KAT8: enables, EXP PMID:10786633; EXP PMID:21217699; EXP PMID:22020126; EXP PMID:22547026; 7 more
- TADA2A (transcriptional adaptor 2A): contributes to, IDA PMID:9674425
- MCM3AP (minichromosome maintenance complex component 3 associated protein): enables, IDA PMID:23652018; IEA
- KAT5: enables, EXP PMID:10096020; EXP PMID:12468530; IMP PMID:17996965; IDA PMID:18397884; 9 more
- CREBBP: enables, TAS PMID:10362258; IDA PMID:11742995; EXP PMID:21131905; EXP PMID:24616510; 2 more
- HAT1: enables, TAS PMID:9427644; IEA
- TAF1 (TATA-box binding protein associated factor 1): enables, IDA PMID:8980232; IEA
- EP300: enables, TAS PMID:10362258; IDA PMID:12040021; IDA PMID:14645221; EXP PMID:21131905; 8 more
- GTF3C4 (general transcription factor IIIC subunit 4): enables, IEA
- KAT2B: enables, IDA PMID:14645221; IMP PMID:16829519; EXP PMID:21131905; EXP PMID:23555303; 2 more
- PHF10 (PHD finger protein 10): enables, IBA
- KAT7: enables, EXP PMID:10438470; EXP PMID:17954561; EXP PMID:24065767; EXP PMID:26620551; 3 more
- TAF9 (TATA-box binding protein associated factor 9): contributes to, IDA PMID:9674425
- TAF1L (TATA-box binding protein associated factor 1 like): enables, IEA; ISS PMID:12217962

Shown not to apply (3):
- BAZ1A (bromodomain adjacent to zinc finger domain 1A): enables, TAS PMID:10662543
- ARRB1 (arrestin beta 1): enables, IDA PMID:16325578
- BRCA2 (BRCA2 DNA repair associated): enables, IDA PMID:9824164

Complexes and other annotated entities (9):
- B-WICH chromatin remodelling complex: enables, NAS PMID:23555303
- MORF1 histone acetyltransferase complex: enables, IDA PMID:18794358
- Piccolo NuA4 histone acetyltransferase complex: enables, IDA PMID:14966270
- CCAAT-binding factor complex: enables, IDA PMID:21304275
- General transcription factor complex TFIID: enables, IDA PMID:8980232
- SAGA complex, KAT2A variant: enables, IDA PMID:11564863
- PCAF histone acetylase complex: enables, NAS PMID:9674425
- General transcription factor complex TFIID, TAF4B variant: enables, IDA PMID:8980232
- MOZ1 histone acetyltransferase complex: enables, IDA PMID:18794358

Further genes annotated to more specific terms (11):
- NAA40 (N-alpha-acetyltransferase 40, NatD catalytic subunit)
- JADE1 (jade family PHD finger 1)
- ING3 (inhibitor of growth family member 3)
- NAA50 (N-alpha-acetyltransferase 50, NatE catalytic subunit)
- BRPF3 (bromodomain and PHD finger containing 3)
- ING4 (inhibitor of growth family member 4)
- JADE2 (jade family PHD finger 2)
- USP22 (ubiquitin specific peptidase 22)
- BRD1 (bromodomain containing 1)
- MEAF6 (MYST/Esa1 associated factor 6)
- BRPF1 (bromodomain and PHD finger containing 1)

GO term: histone acetyltransferase activity
Catalysis of the reaction: L-lysyl-[histone] + acetyl-CoA = N6-acetyl-L-lysyl-[histone] + CoA + H+.
Identifier: GO:0004402
Synonyms: histone acetylase activity; histone lysine acetyltransferase activity
Parent terms: is a protein-lysine-acetyltransferase activity; is a histone modifying activity
Child terms with annotated genes: histone H3 acetyltransferase activity (15); histone H4 acetyltransferase activity (19); histone H2A acetyltransferase activity (3); histone H2B acetyltransferase activity (2); histone H1 acetyltransferase activity (2)
